# structural constituent of postsynaptic intermediate filament cytoskeleton (GO:0099184)

Organism: Mus musculus
Source: miEAA, GO Annotations indirect mature

microRNAs (3):
mmu-miR-17-5p, mmu-miR-223-3p, mmu-miR-541-5p
